Gene set: PMC2238789__F3
Species: Homo sapiens
Database: Harmonizome dataset PFOCR Pathway Figure Associations 2024
Description: Hypothetical 'super pathway' not stratified for cell type illustrating known direct interactions between the 892 PD priority genes (regulation, expression and promoter binding only) (Pathway Figure Optical Character Recognition, )
Study: PMC2238789
Link: https://pfocr.wikipathways.org/figures/PMC2238789__F3.html
Set type: pathway
Association: protein-pathway associations extracted from figures in published literature
Measurement: association by literature curation

Genes (30):
- CACNA1B (calcium voltage-gated channel subunit alpha1 B)
- NEFL (neurofilament light chain)
- DLD (dihydrolipoamide dehydrogenase)
- NAPG (NSF attachment protein gamma)
- HSPA1A (heat shock protein family A (Hsp70) member 1A)
- ADAM23 (ADAM metallopeptidase domain 23)
- RELN (reelin)
- SYT3 (synaptotagmin 3)
- SLC6A3 (solute carrier family 6 member 3)
- NEFH (neurofilament heavy chain)
- SNAP25 (synaptosome associated protein 25)
- TH (tyrosine hydroxylase)
- SNCG (synuclein gamma)
- ACHE (acetylcholinesterase (Yt blood group))
- CDC42 (cell division cycle 42)
- RTN1 (reticulon 1)
- YWHAZ (tyrosine 3-monooxygenase/tryptophan 5-monooxygenase activation protein zeta)
- SNCA (synuclein alpha)
- TF (transferrin)
- VAMP2 (vesicle associated membrane protein 2)
- RAB11A (RAB11A, member RAS oncogene family)
- HSPA1B (heat shock protein family A (Hsp70) member 1B)
- SNCB (synuclein beta)
- PCSK1 (proprotein convertase subtilisin/kexin type 1)
- GEM (GTP binding protein overexpressed in skeletal muscle)
- DNM1 (dynamin 1)
- GNAO1 (G protein subunit alpha o1)
- GSK3B (glycogen synthase kinase 3 beta)
- AMPH (amphiphysin)
- ARHGEF9 (Cdc42 guanine nucleotide exchange factor 9)
